acetylcholine biosynthetic process
Xenopus laevis, Gene Ontology annotations

The chemical reactions and pathways resulting in the formation of acetylcholine, the acetic acid ester of the organic base choline.

Identifier: GO:0008292
Synonyms: acetylcholine anabolism; acetylcholine biosynthesis; acetylcholine formation; acetylcholine synthesis
Parent terms: is a acetylcholine metabolic process; is a biosynthetic process
Aspect: biological process
Evidence codes: IEA electronic annotation; ISS sequence or structural similarity

Genes annotated directly (2):
- slc5a7.L (solute carrier family 5 (sodium/choline cotransporter), member 7 L homeolog): acts upstream of or within, IEA
- slc44a4.L (solute carrier family 44 member 4 L homeolog): acts upstream of or within, ISS
